MP_THICK_TRICUSPID_VALVE
Mus musculus, MSigDB 2026.2.Mm, Mammalian Phenotype Ontology

an increase in the ratio of the tricuspid valve wall thickness to the atrioventricular septum thickness

Exact source: MP:0010629

Members (5):
Galnt1, Tgfb2, Adam19, Hbegf, Adam17
